# PD121223

Organism: Homo sapiens
Source: Probes & Drugs

Targets (8):
- PIK3CA (phosphatidylinositol-4,5-bisphosphate 3-kinase catalytic subunit alpha): biochemical pActivity 5.72
- PIK3CB (phosphatidylinositol-4,5-bisphosphate 3-kinase catalytic subunit beta): biochemical pActivity 5.72
- PIK3CD (phosphatidylinositol-4,5-bisphosphate 3-kinase catalytic subunit delta): biochemical pActivity 5.72
- PIK3CG (phosphatidylinositol-4,5-bisphosphate 3-kinase catalytic subunit gamma): biochemical pActivity 5.72
- PIK3R1 (phosphoinositide-3-kinase regulatory subunit 1): biochemical pActivity 5.72
- PIK3R2 (phosphoinositide-3-kinase regulatory subunit 2): biochemical pActivity 5.72
- PIK3R3 (phosphoinositide-3-kinase regulatory subunit 3): biochemical pActivity 5.72
- PIK3R5 (phosphoinositide-3-kinase regulatory subunit 5): biochemical pActivity 5.72
